Organism: Homo sapiens
Source: GenCC gene-disease validity submissions

Genes (1):
- RIPOR2 (RHO family interacting cell polarization regulator 2): limited (autosomal dominant, Ambry Genetics); moderate (autosomal dominant, PanelApp Australia) PMID:24958875 PMID:32631815

Disease: autosomal dominant nonsyndromic hearing loss 21
Identifier: MONDO:0011761
